Organism: Candida albicans SC5314
Source: Gene Ontology annotations
Aspect: biological process
Evidence codes: IBA biological aspect of ancestor; IMP mutant phenotype; ISS sequence or structural similarity

Genes annotated directly (2):
- AUR1 (inositol phosphorylceramide synthase): involved in, IBA
- IPT1 (inositolphosphotransferase): acts upstream of or within, IMP PMID:16246085; IMP PMID:16048959; ISS PMID:16048959 | involved in, IBA

GO term: mannosyl diphosphorylinositol ceramide metabolic process
The chemical reactions and pathways involving mannosyl diphosphorylinositol ceramide, any lipid with a phosphodiester bridge between an inositol residue and the ceramide group which contains two phosphoryl (-P(O)=) groups and a mannose derivative.
Identifier: GO:0006676
Synonyms: M(IP)2C metabolic process; M(IP)2C metabolism; mannosyl diphosphorylinositol ceramide metabolism
Parent terms: is a GPI anchor metabolic process; is a inositol phosphoceramide metabolic process
